18260157-Table3
Homo sapiens, Harmonizome dataset GeneSigDB Published Gene Signatures

Study: PMID:18260157
Link: http://genesigdb.org/genesigdb/signaturedetail.jsp?signatureId=18260157-Table3
Set type: PubMedID
Association: gene-PubMedID associations by PubMedID of publication reporting gene signature
Measurement: association by data aggregation

Genes (44):
PAK3, USP7, CCNA2, CD99, CCL20, IGFBP3, APOC1, FN1, CNTN1, HLA-DPA1, MAD2L1, CDCA7, EGR1, PDGFC, CDK4, CALM3, CASP1, ANXA5, HIF1A, ITGB3BP, CDKN2D, VCAM1, TIMP1, PCNA, MAP3K1,
CXCR4, EGFL7, RRAS, POSTN, MET, PTTG1, ASPM, ANXA4, MSN, NRAS, ANXA1, LGALS1, CAMK2G, NME3, CDKN2C, LBR, STMN1, TNC, FGFR4
